ALML(WBbt:0003954)
Caenorhabditis elegans, WormEnrichr library Anatomic Associations WormBase 2018

Set type: genes associated with an anatomical structure

Genes (96):
- egl-2 (Potassium voltage-gated channel protein eag)
- mig-10 (Abnormal cell migration protein 10)
- sam-10 (Single-stranded DNA-binding protein homolog sam-10)
- tiam-1 (DH domain-containing protein)
- kqt-3 (Potassium voltage-gated channel subfamily KQT member 1)
- sax-7 (Fibronectin type-III domain-containing protein;Neuroglian)
- mir-241 (ncRNA)
- lin-41 (Protein lin-41)
- pat-2 (Integrin alpha pat-2)
- acr-23 (Acetylcholine receptor monepantel-1;Betaine receptor acr-23)
- mec-17 (Alpha-tubulin N-acetyltransferase 1;N-acetyltransferase domain-containing protein)
- unc-32 (V-type proton ATPase 116 kDa subunit a 1)
- flp-20 (FMRF-Like Peptide)
- poml-1 (PON (paraoxonase) and MEC-6 Like)
- mig-2 (Ras-related C3 botulinum toxin substrate 1;Signal recognition particle protein)
- zyg-8 (Serine/threonine-protein kinase zyg-8)
- mtd-1 (Protein mtd-1)
- pat-4 (Integrin-linked protein kinase homolog pat-4)
- rhgf-2 (DH domain-containing protein)
- aex-6 (small monomeric GTPase)
- nipi-3 (Protein nipi-3)
- kqt-1 (Potassium voltage-gated channel subfamily KQT member 5)
- pkc-1 (Protein kinase C;Protein kinase C-like 1B)
- lgc-37 (Ligand-Gated ion Channel)
- alr-1 (Homeobox ARX homolog alr-1)
- pat-6 (Paralyzed arrest at two-fold protein 6)
- mec-19 (uncharacterized protein)
- pdfr-1 (Calcitonin receptor-like protein 1)
- goa-1 (Guanine nucleotide-binding protein G(o) subunit alpha)
- gab-1 (Gamma-aminobutyric acid receptor subunit beta)
- inx-7 (Innexin;Innexin-7)
- unc-36 (Voltage-dependent calcium channel unc-36)
- max-2 (Serine/threonine-protein kinase max-2;non-specific serine/threonine protein kinase)
- txdc-9 (Thioredoxin domain-containing protein 9)
- nssp-76 (Activin_recp domain-containing protein)
- ceh-13 (Homeobox protein ceh-13)
- cct-4 (T-complex protein 1 subunit delta)
- mec-2 (Band 7 domain-containing protein;Mechanosensory protein 2)
- fbl-1 (Fibulin-1)
- degt-1 (Acid-sensing ion channel 1)
- tba-1 (Tubulin alpha chain)
- dop-1 (Dopamine receptor 1)
- deg-3 (Acetylcholine receptor subunit alpha-type deg-3)
- dsh-1 (DiSHevelled related)
- unc-9 (Innexin;Innexin unc-9)
- sdn-1 (Syndecan;putative syndecan)
- mec-6 (Mechanosensory abnormality protein 6)
- nlp-69 (Neuropeptide-Like Protein)
- tol-1 (TIR domain-containing protein)
- kvs-4 (BTB domain-containing protein;putative voltage-gated potassium channel subunit kvs-4)
- mec-4 (Degenerin mec-4)
- mab-21 (Protein male abnormal 21)
- riok-1 (Serine/threonine-protein kinase RIO1)
- unc-69 (Short coiled-coil protein;Short coiled-coil protein homolog)
- crml-1 (CARMIL pleckstrin homology domain-containing protein)
- eat-4 (Major facilitator superfamily (MFS) profile domain-containing protein;putative vesicular glutamate transporter eat-4)
- ceh-20 (Homeobox protein ceh-20)
- nlp-7 (Neuropeptide-like protein 7)
- elp-1 (Echinoderm microtubule-associated protein-like elp-1;HELP domain-containing protein)
- acp-2 (ACid Phosphatase family)
- exc-9 (Cysteine-rich protein 1)
- mir-84 (ncRNA)
- mfb-1 (F-box domain-containing protein)
- mec-10 (Degenerin mec-10)
- lgc-55 (Ligand-Gated ion Channel)
- dyn-1 (Dynamin)
- lin-4 (ncRNA)
- mps-1 (MiRP K channel accessory Subunit)
- egl-21 (Carboxypeptidase E)
- mec-3 (Mechanosensory protein 3)
- chdp-1 (Calponin homology domain-containing protein)
- ncs-7 (EF-hand domain-containing protein)
- elpc-1 (Elongator complex protein 1)
- ari-1.1 (E3 ubiquitin-protein ligase ari-1.1)
- str-33 (G-protein coupled receptor str-33)
- svh-5 (ETS domain-containing protein;Ets-domain protein)
- rig-6 (Contactin rig-6)
- unc-73 (CRAL-TRIO domain-containing protein;DH domain-containing protein;Rho guanine nucleotide exchange factor 26;Triple functional domain protein)
- daf-1 (Cell surface receptor daf-1)
- nid-1 (Nidogen)
- cct-2 (T-complex protein 1 subunit beta)
- ceh-14 (LIM/homeobox protein ceh-14)
- hlh-14 (Helix-loop-helix protein 14)
- dgn-1 (Dystroglycan 1)
- cam-1 (Tyrosine-protein kinase receptor cam-1)
- let-7 (ncRNA)
- tyra-2 (Tyramine receptor tyra-2)
- mec-8 (RRM domain-containing protein)
- ptl-1 (Microtubule-associated protein)
- rpm-1 (E3 ubiquitin-protein ligase rpm-1)
- lin-14 (Protein lin-14)
- mec-7 (Tubulin beta-1 chain)
- lgc-12 (Ligand-Gated ion Channel)
- unc-62 (Homeobox protein unc-62)
- C03A3.3 (Metallo-beta-lactamase domain-containing protein)
- coel-1 (Tubulin-specific chaperone cofactor E-like protein)
